TG(20:3n6/22:0/20:5(5Z,8Z,11Z,14Z,17Z))
Homo sapiens, Harmonizome dataset HMDB Metabolites of Enzymes

Link: http://www.hmdb.ca/metabolites/HMDB53721
Set type: metabolite
Association: protein-metabolite associations by manual literature curation
Measurement: association by literature curation

Genes (34):
MTTP, MOGAT3, LIPE, CPT2, CES1, MGLL, LPL, APOB, CPT1A, P4HB, CPT1B, PNLIPRP1, CD36, APOC3, PNPLA4, LIPF, SLC27A1, PNPLA3, PNLIP, LIPA, LIPG, APOE, CETP, PLB1, CEL,
DGAT2, MOGAT2, LIPC, MOGAT1, PNLIPRP2, DGAT1, APOA5, APOA1, APOA4
